# plasma lipoprotein particle oxidation

Organism: Macaca mulatta
Source: Gene Ontology annotations
Aspect: biological process
Evidence codes: IEA electronic annotation

The modification of a lipid or protein within a plasma lipoprotein particle by oxidation of the lipid or one or more amino acids.

Genes annotated directly (1):
- PLA2G7 (phospholipase A2 group VII): involved in, IEA

Identifier: GO:0034441
Parent terms: is a plasma lipoprotein particle remodeling
